Organism: Mus musculus
Source: Alliance of Genome Resources disease annotations
Evidence codes: IEA electronic annotation

Associated genes (1):
- Rsph9 (radial spoke head 9 homolog (Chlamydomonas)): implicated via orthology, IEA based on RSPH9 (Hsa)

Disease: primary ciliary dyskinesia 12
A primary ciliary dyskinesia that is characterized by reduced exercise tolerance, chronic wet cough, recurrent respiratory infections, bronchiectasis, and nasal symptoms, and has material basis in homozygous mutation in the RSPH9 gene on chromosome 6p21.
Identifier: DOID:0110601
Synonyms: CILD12; primary ciliary dyskinesia 12, without situs inversus; RSPH9-RELATED DISORDER
Parent terms: is a primary ciliary dyskinesia
